Organism: Homo sapiens
Source: ChEA3 tissue library, brain
Content: genes co-expressed with the factor in samples of this tissue

Co-expressed genes (300):
NDRG2, KCNJ9, COBL, DNAJB2, FKBP8, CBX7, MTSS2, CDK18, TPPP, NDRG1, ITPK1, ARHGAP23, THRA, LMTK1, PHYHIP, CPLX2, HCN2, ZBTB47, FGF1, TLE5, SEPTIN4, SIRPA, ABCA2, MINK1, TMCC2,
FAM107A, FXYD1, MTURN, TEF, GRK2, LGI3, FAIM2, TOM1L2, DLG4, ADORA1, IQSEC3, PPP1R16B, TP53INP2, PLEKHB1, PACSIN1, SUN2, BRSK1, SPOCK2, ABTB1, ST6GALNAC6, DAAM2, LYNX1, ALDOC, KLF9, TMEM151B,
PTK2B, IGSF8, GABBR1, MAPK8IP3, PPP1R1B, FAM131B, GPRC5B, HR, GAS7, SNPH, RP5-1187M17.10, GRIN2C, MAP3K10, S100A1, PDZD4, GABRD, ATP6V1G2, KLC2, TNFSF12, ARHGEF25, IQSEC2, SYNGR1, DMTN, SCAMP5, MYRF,
ITPKB, PPP2R5B, NIPAL3, JADE2, SEPTIN8, JPH3, ATP1A1, STX1B, SH3GL2, NCS1, NFIX, APBB1, KIF1C, TNK2, NCDN, SRCIN1, MT-ND3, NPTX1, SLC8A2, ASPNAT, KCNC3, EEF1A2, SLC12A5, GNAO1, GIT1,
CTSF, PPP2R2C, WBP2, ZBTB4, ZCCHC24, TUBB4A, NR1D1, SCN1B, KIFC2, PLEKHM2, PPP1R9B, CAMKK2, BCL2L2, MAPK8IP1, KNDC1, AGAP3, CA11, BIN1, BCAS1, RUNDC3A, MAP4, GOLGA7B, RAB11FIP4, KCNAB2, AIFM3,
CLSTN1, SLC6A17, SH3GLB2, CPE, MGLL, MEF2D, KCNJ10, DGKZ, FBXO41, CAMTA2, RHOB, PRKAR1B, SLC6A1, GNG7, CAMK2B, PRNP, GPIHBP1, ADAM11, NEURL1, GPR162, KCNK1, NDRG4, HDAC11, AJM1, SYN1,
KIAA0513, GDI1, HID1, CNTNAP1, JPH4, SHISA4, IQSEC1, B3GAT1, SEPTIN5, PTGDS, FBXL16, SLC25A23, NXPH3, PSD, ASPHD1, GRAMD1B, HTR5A, MT-ND2, SLC22A17, PIP5K1C, DAB2IP, CLSTN3, CSRP1, DNM1, ZER1,
KIF5A, MAPRE3, UNC5A, SLC6A7, MAFK, ARF3, GABARAPL1, RASGRF1, PSD2, SNAP91, SYP, AC255361.1, PRKCZ, MAPK8IP2, SPOCK1, YPEL3, SLC17A7, ATP1A2, SEMA3G, OGDHL, PTPA, APLP1, NRXN2, MLLT6, CRYAB,
CDH22, RAPGEF3, HPCAL4, ITM2C, HAPLN2, CEP170B, CRTC1, PPP3R1, SOX10, SCN2B, SPRYD3, ABHD8, CLIP2, PRRT1, PKP4, DIRAS1, ENO2, PAQR6, KIF1A, SNCB, ADAP1, SPTBN2, TNS2, RAP1GAP2, MOG,
ATP1A3, NACC2, SOWAHA, KCTD2, RPH3A, KLHDC3, MCF2L, PRR18, MT-ND4L, TNXB, RAP1GAP, CD99L2, ITM2B, PPFIA4, ILRUN, DIRAS2, TOLLIP, B4GAT1, SYN2, PRKCG, TMEM151A, ANKH, SHANK1, GJC2, SELENOP,
AHCYL1, KCNC1, MYH14, STXBP1, ATN1, PITPNM3, ARHGEF37, PANX2, DKK3, TPCN1, RNF112, CRY2, ATP1B2, TMEM59L, NBL1, AGAP2, CERCAM, TTBK1, HDAC5, CLIP3, SPTB, RUSC2, MGAT3, ROGDI, SV2A,
MOBP, LPAR1, ATP2B2, CADM4, SYNPO, CAMKK1, ERMN, USF2, PPFIA3, GRINA, FBXO44, OPALIN, PRRT2, DNAJC5, CARNS1, RGS11, ARHGEF4, LMTK3, MADD, CADM3, PEA15, DTNA, CKMT1B, PI4KA, MAP6D1

Transcription factor: FOXO4 (forkhead box O4)
